Gene list: TG(18:3(9Z,12Z,15Z)/22:0/22:5(7Z,10Z,13Z,16Z,19Z))
Species: Homo sapiens
Database: Harmonizome dataset HMDB Metabolites of Enzymes
Link: http://www.hmdb.ca/metabolites/HMDB55187
Set type: metabolite
Association: protein-metabolite associations by manual literature curation
Measurement: association by literature curation

Genes (34):
MTTP, DGAT2, MGLL, APOB, LPL, LIPC, DGAT1, PNPLA4, CPT2, PLB1, CEL, APOC3, APOA4, LIPG, LIPF, CPT1B, MOGAT2, P4HB, APOE, CPT1A, APOA1, MOGAT3, LIPA, CETP, PNLIP,
APOA5, PNLIPRP2, MOGAT1, CES1, SLC27A1, PNPLA3, LIPE, CD36, PNLIPRP1
